PMC9538974-JCB 202111137 TableS3.xlsx-AD16 EX527 Down Genes GO BP-Unnamed 40
Homo sapiens, Enrichr library Rummagene signatures

Study: PMC9538974
Set type: gene sets mined from supplementary tables of open-access papers
Resource: https://rummagene.com/

Labelled down (16):
ACAA2, ADAM12, ASPN, CHST11, COL28A1, COL3A1, DGAT2, ECHS1, ELANE, ELN, FERMT1, GJA1, LOX, MMP28, MPC2, TGFBI
